Neoplasm of unspecified nature of digestive system
Homo sapiens, Enrichr library PheWeb 2019

Set type: genes mapped to variants associated with a trait
Resource: http://pheweb.sph.umich.edu/

Genes (30):
- NGF (nerve growth factor)
- NR3C2 (nuclear receptor subfamily 3 group C member 2)
- ZNF493 (zinc finger protein 493)
- SGPP2 (sphingosine-1-phosphate phosphatase 2)
- CD109 (CD109 molecule)
- YAF2 (YY1 associated factor 2)
- IRX5 (iroquois homeobox 5)
- ZNF626 (zinc finger protein 626)
- SLC22A15 (solute carrier family 22 member 15)
- TRIM35 (tripartite motif containing 35)
- CDYL2 (chromodomain Y like 2)
- ZNF85 (zinc finger protein 85)
- PCDH9 (protocadherin 9)
- DSEL (dermatan sulfate epimerase like)
- NEB (nebulin)
- OLIG2 (oligodendrocyte transcription factor 2)
- ZNF714 (zinc finger protein 714)
- CNTN4 (contactin 4)
- STXBP6 (syntaxin binding protein 6)
- EYS (EGF-like photoreceptor maintenance factor)
- RBFOX1 (RNA binding fox-1 homolog 1)
- CRIM1 (cysteine rich transmembrane BMP regulator 1)
- ZNF708 (zinc finger protein 708)
- HMX1 (H6 family homeobox 1)
- ASTN2 (astrotactin 2)
- GXYLT1 (glucoside xylosyltransferase 1)
- HDAC4 (histone deacetylase 4)
- COX7C (cytochrome c oxidase subunit 7C)
- TRIM33 (tripartite motif containing 33)
- ZNF738 (zinc finger protein 738)
